regulation of engulfment of apoptotic cell (GO:1901074)
Caenorhabditis elegans, WormEnrichr library GO Biological Process GeneRIF Predicted zscore

Set type: genes predicted for the term from their co-expression with genes already linked to it

Genes (200):
lin-45, parp-1, hgap-2, cyk-3, cip-2A, cye-1, pezo-1, msh-6, fbxl-3, mut-7, tbc-9, hecd-1, F10G7.9, atl-1, catp-6, gex-3, pde-2, rabx-5, D1044.6, smc-4, inpp-5K, npp-6, kin-4, him-1, hipr-1,
vps-13A, nfx-1, fhip-1, vacl-14, hpo-27, efr-3, nhl-2, Y54E10A.11, ppm-1.A, gldi-2, F01G4.4, egl-27, T14B4.1, marc-6, C39D10.7, fcho-1, adm-2, apc-17, zyg-11, C01F1.6, rskn-1, lrg-1, ocrl-1, rrf-3, vps-11,
ubr-4, chc-1, maco-1, tag-77, aap-1, rmh-1, depd-5, mre-11, emb-30, ubr-1, ints-1, lat-1, let-363, R10H10.7, F26F2.7, hrde-1, sin-3, C09D4.4, C27F2.7, mask-1, pis-1, T11G6.5, dhc-1, rin-1, skn-1,
polq-1, clh-5, vps-35, pdzd-8, unc-71, phka-1, Y56A3A.16, pms-2, alx-1, C32D5.10, F41H10.3, par-3, algn-9, rev-3, tbc-14, M03C11.3, efa-6, pad-1, let-711, mig-38, clr-1, scpr-1, cyk-1, ZK688.5, K06B9.4,
smgl-1, rrf-2, cmtr-1, hum-2, scav-2, C28H8.3, slfl-5, T05H10.1, rsks-1, mtm-10, Y59A8B.21, cyld-1, F45F2.10, csk-1, wdr-5.3, F53C11.5, sax-7, dcaf-1, snx-13, clk-2, ptc-1, sqv-5, ikke-1, lin-36, M106.2,
rig-4, gei-17, mel-28, D2096.12, cbd-1, spk-1, F54B3.1, zyg-9, wrn-1, unc-40, npp-9, dgk-4, M01B12.4, sel-5, daf-2, rict-1, R119.1, vps-54, dagl-2, trr-1, gsox-1, tat-1, pipp-4P, rde-1, vps-8,
let-716, perm-2, T24B8.7, acly-2, apr-1, haf-2, tat-5, crml-1, pld-1, nte-1, tra-2, R05D3.12, npp-7, vab-1, hum-1, nmy-2, M04F3.5, F56C9.10, glp-1, bltp-2, vha-7, rbc-2, ints-2, ddb-1, psme-4,
znfx-1, B0511.12, pod-1, T19B4.5, rlbp-1, aak-1, smc-6, let-765, C18H2.2, ttc-17, npp-14, npp-12, C50B6.3, T23B12.6, mlst-8, bath-19, fln-1, F23H11.4, lst-6, met-2, vps-18, farl-11, rtel-1, rme-8, F55A12.5
